microRNA set: RPN1
Species: Homo sapiens
Database: miEAA, NPInter mature

microRNAs (74):
- hsa-miR-4254
- hsa-miR-370-3p
- hsa-miR-331-3p
- hsa-miR-2114-3p
- hsa-miR-2861
- hsa-miR-1207-3p
- hsa-miR-19a-3p
- hsa-miR-136-3p
- hsa-miR-212-3p
- hsa-miR-193b-3p
- hsa-miR-6504-3p
- hsa-miR-27a-3p
- hsa-miR-330-3p
- hsa-miR-3681-3p
- hsa-miR-532-3p
- hsa-miR-193a-3p
- hsa-miR-3176
- hsa-miR-19b-1-5p
- hsa-miR-1324
- hsa-miR-1236-3p
- hsa-miR-142-3p
- hsa-miR-4307
- hsa-miR-149-3p
- hsa-miR-326
- hsa-miR-548o-3p
- hsa-miR-766-3p
- hsa-miR-30c-1-3p
- hsa-miR-1323
- hsa-miR-587
- hsa-miR-524-3p
- hsa-miR-520d-3p
- hsa-miR-3142
- hsa-miR-2115-3p
- hsa-miR-551b-3p
- hsa-miR-362-3p
- hsa-miR-199a-5p
- hsa-miR-132-3p
- hsa-miR-497-3p
- hsa-miR-455-3p
- hsa-miR-19b-2-5p
- hsa-miR-3192-5p
- hsa-miR-30c-2-3p
- hsa-miR-589-3p
- hsa-miR-486-3p
- hsa-miR-375-3p
- hsa-miR-1910-5p
- hsa-miR-1909-3p
- hsa-miR-4301
- hsa-miR-128-3p
- hsa-miR-29b-2-5p
- hsa-miR-4308
- hsa-miR-200a-3p
- hsa-miR-2052
- hsa-miR-520h
- hsa-miR-200b-3p
- hsa-miR-7-2-3p
- hsa-miR-520g-3p
- hsa-miR-196b-3p
- hsa-miR-4292
- hsa-miR-670-3p
- hsa-miR-27b-3p
- hsa-miR-296-3p
- hsa-miR-199b-5p
- hsa-miR-3179
- hsa-miR-765
- hsa-miR-30b-3p
- hsa-miR-3154
- hsa-miR-377-3p
- hsa-miR-579-3p
- hsa-miR-561-3p
- hsa-miR-216a-3p
- hsa-miR-4328
- hsa-miR-342-3p
- hsa-miR-124-3p
